restrictive dermopathy 1
Danio rerio, Alliance of Genome Resources disease annotations

A restrictive dermopathy that has material basis in homozygous or compound heterozygous mutation in the ZMPSTE24 gene on chromosome 1p34.

Identifier: DOID:0070369
Synonyms: lethal restrictive dermopathy 1; RSDM1
Parent terms: is a autosomal recessive disease; is a restrictive dermopathy
Evidence codes: IEA electronic annotation

Associated genes (1):
- zmpste24 (zinc metallopeptidase, STE24 homolog): implicated via orthology, IEA based on ZMPSTE24 (Hsa)
